Gene set: Human papillomavirus type 156 early protein E6 (gene: E6)
Species: Homo sapiens
Database: Enrichr library Virus-Host PPI P-HIPSTer 2020
Set type: human proteins that interact, or are predicted to interact, with a virus or viral protein
Resource: http://phipster.org/

Genes (11):
- BAG3 (BAG cochaperone 3)
- CD8A (CD8 subunit alpha)
- STAT3 (signal transducer and activator of transcription 3)
- STAT1 (signal transducer and activator of transcription 1)
- CSNK2A1 (casein kinase 2 alpha 1)
- BRCA1 (BRCA1 DNA repair associated)
- GRB2 (growth factor receptor bound protein 2)
- TRIM28 (tripartite motif containing 28)
- SRC (SRC proto-oncogene, non-receptor tyrosine kinase)
- VARS1 (valyl-tRNA synthetase 1)
- VCAM1 (vascular cell adhesion molecule 1)
